Gene list: HP_ABNORMAL_ENDOMETRIUM_MORPHOLOGY
Species: Homo sapiens
Database: MSigDB 2026.2.Hs, Human Phenotype Ontology
Description: Abnormal endometrium morphology. An anomaly of the inner mucous membrane of the uterus. [https://orcid.org/0000-0002-0736-9199]
Exact source: HP:0030126

Members (21):
- BMPR1A (bone morphogenetic protein receptor type 1A)
- CDH1 (cadherin 1)
- EPCAM (epithelial cell adhesion molecule)
- GREM1 (gremlin 1, DAN family BMP antagonist)
- HPS6 (HPS6 biogenesis of lysosomal organelles complex 2 subunit 3)
- KRAS (KRas proto-oncogene, GTPase)
- MLH1 (mutL homolog 1)
- MLH3 (mutL homolog 3)
- MSH2 (mutS homolog 2)
- MSH3 (mutS homolog 3)
- MSH6 (mutS homolog 6)
- NTHL1 (nth like DNA glycosylase 1)
- PIK3CA (phosphatidylinositol-4,5-bisphosphate 3-kinase catalytic subunit alpha)
- PMS1 (PMS1 homolog 1, mismatch repair system component)
- PMS2 (PMS1 homolog 2, mismatch repair system component)
- POLD1 (DNA polymerase delta 1, catalytic subunit)
- POLE (DNA polymerase epsilon, catalytic subunit)
- PTEN (phosphatase and tensin homolog)
- SLC6A17 (solute carrier family 6 member 17)
- TGFBR2 (transforming growth factor beta receptor 2)
- THOC6 (THO complex subunit 6)
